Organism: Homo sapiens
Source: Enrichr library PFOCR Pathways 2023
Set type: genes read from a pathway figure of a published paper
Resource: https://pfocr.wikipathways.org/

Genes (11):
- BCR (BCR activator of RhoGEF and GTPase)
- BLNK (B cell linker)
- BTK (Bruton tyrosine kinase)
- CD19 (CD19 molecule)
- CD79A (CD79a molecule)
- CD79B (CD79b molecule)
- LYN (LYN proto-oncogene, Src family tyrosine kinase)
- PLCG2 (phospholipase C gamma 2)
- RAC1 (Rac family small GTPase 1)
- RAC2 (Rac family small GTPase 2)
- SYK (spleen associated tyrosine kinase)

Gene list: PMC7039327 F2
Study: PMC7039327
